Gene list: PMC4766307 F1
Species: Homo sapiens
Database: Enrichr library PFOCR Pathways 2023
Study: PMC4766307
Set type: genes read from a pathway figure of a published paper
Resource: https://pfocr.wikipathways.org/

Genes (13):
CCL12, CCL2, CCL21, CCL21A, CCL21B, CCL21D, CXCL16, GM10591, GM13304, JAK3, SMAD3, STAT6, TGFB1
